Organism: Homo sapiens
Source: miEAA, NPInter mature

microRNAs (1):
hsa-miR-106a-3p

microRNA set: RP11-356I2.2
